Organism: Mus musculus
Source: Gene Ontology annotations
Aspect: biological process
Evidence codes: ISO sequence orthology; ISS sequence or structural similarity

Genes annotated directly (1):
- Egr1 (early growth response 1): involved in, ISS; ISO

GO term: positive regulation of glomerular metanephric mesangial cell proliferation
Any process that increases the frequency, rate or extent of metanephric glomerular mesangial cell proliferation.
Identifier: GO:0072303
Parent terms: is a positive regulation of glomerular mesangial cell proliferation; is a regulation of metanephric glomerular mesangial cell proliferation
Regulates: positively regulates metanephric glomerular mesangial cell proliferation involved in metanephros development
